Guide to Pharmacology Chemical Ligands of Receptors
Organism: Homo sapiens
Source: Harmonizome
Chemical ligand-receptor interactions curated by experts

GHSR (SM-130 686)
TACR1 (T2328)
CXCR4 (CXCL12-(1-9))
AR, NR1I2, NR3C1, PGR (mifepristone)
HRH1 (triprolidine)
ERBB2 (pertuzumab)
ADRA1A, ADRA1B, ADRA1D ((+)-adrenaline; A catecholamine in which the aminoethyl side-chain is hydroxy-substituted at C-1 and methylated on nitrogen. (Chemical Entities of Biological Interest Ontology, CHEBI_33568))
SERPINC1 (tinzaparin)
ADRB2 (vilanterol; An dichlorobenzene derivative that is used in the form of its trifenate salt for treatment of chronic obstructive pulmonary disease. (Chemical Entities of Biological Interest Ontology, CHEBI_75037))
PI4KB (PIK-93)
TPO (methimazole; A member of the class of imidazoles that it imidazole-2-thione in which a methyl group replaces the hydrogen which is attached to a nitrogen. (Chemical Entities of Biological Interest Ontology, CHEBI_50673))
HCAR2 (compound 21 [PMID:21185185])
KCNH2 (ibutilide)
CHRNA10, CHRNA9, KCND3, TRPA1 (nicotine; An N-alkylpyrrolidine that consists of N-methylpyrrolidine bearing a pyridin-3-yl substituent at position 2. It has been isolated from Nicotiana tabacum. (Chemical Entities of Biological Interest Ontology, CHEBI_18723))
ADORA2A, ADORA3 (MRS1088)
GPR119 (lysophosphatidylethanolamine; A glycerophosphoethanolamine resulting from partial hydrolysis of a phosphatidylethanolamine, which removes one of the fatty acid groups. The structure is depicted in the image where R(1) = acyl, R(2) = H or where R(1) = H, R(2) = acyl. (Chemical Entities of Biological Interest Ontology, CHEBI_64574))
KCNJ5 (NIP-142)
CYP19A1 (aminoglutethimide)
MAOB (pargyline)
P2RY4 (MRS4062)
CHRM1, CHRM2, CHRM3 (umeclidinium; A quaternary ammonium ion that is quinuclidine substituted at positions 1 and 4 by 2-(benzyloxy)ethyl and hydroxy(diphenyl)methyl groups respectively. (Chemical Entities of Biological Interest Ontology, CHEBI_79041))
SSTR2 (L-363 409)
KCNN2, KCNN3 (P05)
PDE7B, PDE8A, PDE8B, SLC29A1 (dipyridamole; A pyrimidopyrimidine that is 2,2',2'',2'''-(pyrimido[5,4-d]pyrimidine-2,6-diyldinitrilo)tetraethanol substituted by piperidin-1-yl groups at positions 4 and 8 respectively. A vasodilator agent, it inhibits the formation of blood clots. (Chemical Entities of Biological Interest Ontology, CHEBI_4653))
OPRD1, OPRK1, OPRM1 (naltrexone; An organic heteropentacyclic compound that is 4,5-epoxymorphinan-6-one substituted by a cyclopropylmethyl group at position 17 and hydroxy groups at positions 3 and 14. A mu-opioid receptor antagonist, it is used to treat alcohol dependence. (Chemical Entities of Biological Interest Ontology, CHEBI_7465))
ASIC3 (arcaine)
GABBR1 (CGP 47656)
ADRB1, ADRB2 (arformoterol)
TRPA1 (1 6-hexamethylene diisocyanate)
LSS (29-methylidene-2 3-oxidosqualene)
